Relations of Homo sapiens SFSWAP in curated interaction databases, through Pathway Commons

SFSWAP interacts with AKNAD1 (BioGRID) [PMID 33961781]; ANKRD50 (BioGRID) [PMID 33961781]; ARL16 (BioGRID) [PMID 35844135]; ATG16L1 (BioGRID) [PMID 30196744]; BRD3 (BioGRID) [PMID 31753913]; BRD4 (BioGRID) [PMID 35987950]; CACNA2D3 (BioGRID) [PMID 33961781]; CAND1 (IntAct/BioGRID) [PMID 21145461]; CAPN13 (IntAct/BioGRID) [PMID 28514442, 33961781]; CCAR1 (BioGRID) [PMID 35831314]; CFAP20 (IntAct/BioGRID) [PMID 26472758, 28514442, 33961781, 34133714]; CHD3 (BioGRID) [PMID 28977666]; CHD4 (BioGRID) [PMID 28977666]; CHERP (BioGRID) [PMID 33961781]; CIC (BioGRID) [PMID 29844126]; CYCS (BioGRID) [PMID 33961781]; DDX23 (BioGRID) [PMID 34079125]; DHX8 (BioGRID) [PMID 34079125]; DLST (IntAct/BioGRID) [PMID 29128334]; DOT1L (BioGRID) [PMID 35850772]; DPM2 (BioGRID) [PMID 33961781]; EAF1 (IntAct/BioGRID) [PMID 26186194, 28514442]; ERLEC1 (BioGRID) [PMID 33961781]; ESR1 (IntAct/BioGRID) [PMID 31527615]; ESR2 (BioGRID) [PMID 29509190].
SFSWAP interacts with EWSR1 (BioGRID) [PMID 24999758]; EZH1 (BioGRID) [PMID 33961781]; GPATCH11 (BioGRID) [PMID 33961781]; H2AJ (BioGRID) [PMID 33961781]; H4C1 (BioGRID) [PMID 30804502]; H4C11 (BioGRID) [PMID 30804502]; H4C12 (BioGRID) [PMID 30804502]; H4C13 (BioGRID) [PMID 30804502]; H4C14 (BioGRID) [PMID 30804502]; H4C15 (BioGRID) [PMID 30804502]; H4C16 (BioGRID) [PMID 30804502]; H4C2 (BioGRID) [PMID 30804502]; H4C3 (BioGRID) [PMID 30804502]; H4C4 (BioGRID) [PMID 30804502]; H4C5 (BioGRID) [PMID 30804502]; H4C6 (BioGRID) [PMID 30804502]; H4C8 (BioGRID) [PMID 30804502]; H4C9 (BioGRID) [PMID 30804502]; HDLBP (BioGRID) [PMID 36244648]; HECTD1 (BioGRID) [PMID 29511261]; HERC2 (BioGRID) [PMID 29511261]; HNF4A (BIND) [PMID 14988562]; IFI27L1 (BioGRID) [PMID 33961781]; IFI6 (BioGRID) [PMID 33961781]; JMJD6 (IntAct/BioGRID) [PMID 21555454, 28514442, 33961781].
SFSWAP interacts with JPH3 (BioGRID) [PMID 33961781]; JUN (IntAct) [PMID 25609649]; KIF20A (BioGRID) [PMID 31586073]; LINC02910 (BioGRID) [PMID 33961781]; LRBA (BioGRID) [PMID 35831314]; MALL (BioGRID) [PMID 33961781]; MAPKAPK2 (BioGRID) [PMID 33961781]; MYC (BIND/BioGRID) [PMID 12808131, 35013218, 36424410]; MYCN (BioGRID) [PMID 35013218]; NCKAP1 (BioGRID) [PMID 35831314]; NEIL3 (IntAct/BioGRID) [PMID 26496610]; NTRK1 (BioGRID) [PMID 25921289]; NUP50 (BioGRID) [PMID 34079125]; PAGE2B (BioGRID) [PMID 33961781]; PNN (BioGRID) [PMID 33961781]; PPP2R2A (BioGRID) [PMID 35831314]; PSMC1 (BioGRID) [PMID 35831314]; PSMC2 (BioGRID) [PMID 35831314]; PSMD1 (BioGRID) [PMID 35831314]; PSMD13 (BioGRID) [PMID 35831314]; PSMD2 (BioGRID) [PMID 35831314]; RAD18 (BioGRID) [PMID 31076518]; RAF1 (BioGRID) [PMID 36244648]; RBM17 (IntAct/BioGRID) [PMID 28514442, 33961781]; RBM42 (BioGRID) [PMID 34133714].
SFSWAP interacts with RBM4B (BioGRID) [PMID 33961781]; RICTOR (BioGRID) [PMID 35973513]; RNPS1 (IntAct/BioGRID) [PMID 17353931, 33961781]; SF1 (IntAct) [PMID 26420826]; SNRNP40 (BioGRID) [PMID 37689310]; SNRNP70 (BioGRID) [PMID 29802200]; SRPK2 (IntAct/BioGRID) [PMID 32707033, 33961781]; TAF1 (BIND) [PMID 12808131]; TBC1D32 (BioGRID) [PMID 33961781]; TERF2IP (BioGRID) [PMID 34079125]; TIPARP (BioGRID) [PMID 35439318]; TMEM14B (BioGRID) [PMID 33961781]; TMSB4Y (BioGRID) [PMID 33961781]; TNIP2 (BioGRID) [PMID 27609421]; TPX2 (BioGRID) [PMID 33961781]; TRIM67 (BioGRID) [PMID 36215168]; TSEN2 (IntAct/BioGRID) [PMID 28514442]; U2SURP (BioGRID) [PMID 33961781]; UBR5 (BioGRID) [PMID 31365120]; UFL1 (BioGRID) [PMID 32807901]; UQCR11 (BioGRID) [PMID 33961781]; YWHAH (BioGRID) [PMID 35831314]; ZC3H18 (BioGRID) [PMID 29298432]; ZCCHC10 (BioGRID) [PMID 33961781]; ZNF24 (BioGRID) [PMID 33961781].
SFSWAP interacts with ZNF677 (BioGRID) [PMID 33961781]; ZRANB1 (BioGRID) [PMID 35944360].